Organism: Mus musculus
Source: miEAA, GO Annotations indirect mature

microRNAs (29):
- mmu-miR-20a-5p
- mmu-miR-466e-3p
- mmu-miR-185-5p
- mmu-miR-434-3p
- mmu-miR-680
- mmu-miR-467g
- mmu-miR-297b-3p
- mmu-miR-669m-3p
- mmu-miR-196a-5p
- mmu-miR-425-5p
- mmu-miR-690
- mmu-miR-17-5p
- mmu-miR-466a-3p
- mmu-miR-203-5p
- mmu-miR-467f
- mmu-miR-200a-3p
- mmu-miR-9-5p
- mmu-miR-324-3p
- mmu-miR-181a-5p
- mmu-miR-758-3p
- mmu-miR-340-5p
- mmu-miR-196b-5p
- mmu-miR-155-5p
- mmu-miR-466d-3p
- mmu-miR-466n-3p
- mmu-miR-15a-5p
- mmu-miR-136-5p
- mmu-miR-378a-3p
- mmu-miR-106b-5p

microRNA set: trachea formation (GO:0060440)
